microRNA set: GO0032580 golgi cisterna membrane
Species: Rattus norvegicus
Database: miEAA, miRWalk GO mature

microRNAs (1):
- rno-miR-290
